Compound: prednisolone acetate
Species: Homo sapiens
Database: DSigDB
Evidence: approved drug, PubChem bioassay activity

Targets (5):
- AR (androgen receptor): Ratio Potency (uM) 0.197391 uM; Potency 0.2371 uM
- CFTR (CF transmembrane conductance regulator)
- ESR1 (estrogen receptor 1): Potency 11.8832 uM
- NFE2L2 (NFE2 like bZIP transcription factor 2): Potency 0.0411 uM; Potency 0.0517 uM
- NR3C1 (nuclear receptor subfamily 3 group C member 1): Potency 0.1509 uM; Ratio Potency (uM) 0.175925 uM
